Organism: Mus musculus
Source: miEAA, miRWalk GO mature

microRNAs (30):
mmu-miR-103-3p, mmu-miR-128-3p, mmu-miR-137-3p, mmu-miR-149-5p, mmu-miR-15a-5p, mmu-miR-16-5p, mmu-miR-17-5p, mmu-miR-181a-1-3p, mmu-miR-181a-5p, mmu-miR-190a-5p, mmu-miR-195a-5p, mmu-miR-19b-3p, mmu-miR-210-3p, mmu-miR-218-5p, mmu-miR-223-3p, mmu-miR-24-3p, mmu-miR-301b-3p, mmu-miR-30e-5p, mmu-miR-324-3p, mmu-miR-340-5p, mmu-miR-34a-5p, mmu-miR-34b-5p, mmu-miR-34c-5p, mmu-miR-449a-5p, mmu-miR-495-3p,
mmu-miR-497a-5p, mmu-miR-503-5p, mmu-miR-541-5p, mmu-miR-758-3p, mmu-miR-9-5p

microRNA set: GO0001952 regulation of cell matrix adhesion
